Organism: Homo sapiens
Source: ChEA3 tissue library, hematopoietic
Content: genes co-expressed with the factor in samples of this tissue

Co-expressed genes (300):
RP11-443B9.1, LA16C-306E5.2, HFM1, MKRN5P, ZNF616, ZNF239, CAPSL, CTB-55P19.1, C5orf67, RP5-1173I20.1, RP11-9J18.1, IGHV3-41, PPIEL, PIERCE2, COL24A1, RP11-46H11.2, EFCAB7, PA2G4P3, EIF4A2P3, OR51A5P, SBF1P1, RPL23AP61, VDAC2P4, RP11-421K23.1, RP11-391J13.1,
RP11-696F10.1, RP11-814E24.3, RP11-613F22.7, IGHV3OR16-11, SH3BP4, KCNJ3, PRSS58, HAUS1P2, TXNL1P1, SIRT3, KBTBD13, RPS12P26, PSEN1, RP11-166B14.1, BMP8A, KNOP1P3, CHFR, RPS29P28, POLR3KP2, RP11-347H15.2, AC006160.8, NIFKP6, RP11-589C21.1, AF238380.8, CCDC166,
EDDM3DP, C6orf15, CLUHP2, CLDN17, RP11-754I20.1, SUCLA2P2, CINP, DUX4L29, RP11-380I10.3, KRT19P4, BX072566.1, SPATA31D3, KRT18P24, REXO1L3P, POTED, GJE1, DUX4L33, CYP2A7P1, OR1N1, SLC25A33, MTND2P32, RP11-746P2.5, SCB-64M4.1, OR11H2, RP11-401E5.2,
AC125634.1, CACNG5, SMIM10L2B, RP5-1049G16.4, LSM3P3, GPRC5A, ZSCAN23, ACTG1P9, AC110620.1, FRG2KP, RP11-508N12.3, RP11-326E7.1, CLUHP1, C3orf62, RP11-26H16.4, DUX4L32, RP11-366M4.14, MTND5P40, TBCK, EIF4EBP2P1, FGFR1OP2P1, RP11-313C15.2, NPAS4, PRAMEF6, BCAS2P3,
PPP1R17, ZSCAN32, FOXG1, RNF225, DLG1, RP11-212J19.1, TCP11X3P, MTND1P6, RP3-431P23.2, DYNLRB2, TMCC1, RP5-905H7.4, RP3-481F12.1, OR10B1P, AC037482.2, OR51C4P, NATP, RP11-361A23.1, RP4-810F7.1, AC010642.2, VDAC1P2, KRT19P6, OR4F6, RP11-565H13.3, HPRT1P1,
IQCB1, AC004022.8, FTMT, CICP19, GBA2, FAM166AP1, LOC102724560, RP11-633G11.1, ZFP41, MAGEE2, RP11-467J12.3, RP1-272E8.2, RP11-347J14.4, GS1-124K5.7, CTD-2651C21.3, RP1-263J7.2, GMCL2, OR7E110P, RP11-118N24.2, MYL12BP3, AC096553.5, MTND6P11, PRR13P7, HGH1, CTD-2356P16.6,
BOD1, CTD-3116E22.6, ARGFXP1, NBPF21P, OSBPL7, TMPRSS11GP, MINAR2, ABTB2, RP11-347C12.12, IPO7P2, AC138517.5, CDH16, KRT18P4, RP11-564C24.1, NDUFAF7, STK24, AC009950.1, POTEF, TTYH1, AADACL4, HNRNPA1P11, CTD-3187F8.15, RP11-61N20.3, DIO1, RP11-292B8.2,
NKTR, RP11-403I13.4, TRPM1, TCF24, YBX1P9, SLC46A2, NNAT, TPH2, KRT8P27, RPL37P3, RP13-565O16.2, IL10, NUP88, UCMA, NEB, SHPRH, RP5-864K19.6, FAM47E, PRR20A, PRR20B, PRR20D, PRR20E, OOSP1P2, ENPP7P4, RP11-10A14.8,
CTD-2028E8.1, LMBR1, OGG1, GGT8P, PCMTD1P3, BLNK, CYP2A6, SPO11, LRATD2, SPDYE16, RP11-497H16.7, NFATC3, CCDC152, AIMP1P2, MAP4K2, TTC34, GCSHP1, MSL3, CCDC32, RPL13AP23, RP11-151G12.2, DKKL1P1, PRR20C, DNM1P34, DAPK1,
RP11-963H1.1, SS18L1, STX1B, EYA2, CYCSP30, ZNG1A, RP11-215H18.5, PGAM5P1, GPR153, ZNF554, DMBT1, AC159540.14, RP11-667M19.1, AC006483.5, CTD-2206G10.2, AC016694.2, RP3-422G23.3, UCP3, CH17-60O17.11, IGHVII-44-2D, NAP1L4P1, RP11-61D1.3, RP13-526J3.1, MTNR1B, RBMY2CP,
RBMY2DP, ETS1, RP11-339A11.3, RP3-378P9.1, MEP1A, HSPD1P21, MRPS5P4, RBMY2AP, YWHAEP4, RP11-638D14.1, DNAJC19P3, RP11-468N14.5, RP11-123G9.1, AC005626.3, UBE2L4, AKR1B1P1, CYCSP49, MTND4P3, RP11-79J24.1, OR52S1P, TOMM22P2, KB-1396H2.2, OR10S1, RP11-521F1.1, RP11-332E19.1,
KRTAP3-2, RP11-52M17.1, FER, CTD-2353N24.1, BRDTP1, CYP2C9, OR5M7P, HYAL4, MTCO3P1, CDRT15P5, RPL17P35, RP11-638L3.2, OXTR, ACTBP14, OR2A25, RP11-642E20.3, TGIF2P1, SLC25A51P1, FAM181A, RP11-332P22.2, RP11-440L16.1, RP5-878I13.2, OR2W5, IMMP1LP2, BOD1P1

Transcription factor: ZNF177 (zinc finger protein 177)
